PMC2958833__F2
Homo sapiens, Harmonizome dataset PFOCR Pathway Figure Associations 2024

Nutritional Programming in the Rat Is Linked to Long-Lasting Changes in Nutrient Sensing and Energy Homeostasis in the Hypothalamus (Pathway Figure Optical Character Recognition, )

Study: PMC2958833
Link: https://pfocr.wikipathways.org/figures/PMC2958833__F2.html
Set type: pathway
Association: protein-pathway associations extracted from figures in published literature
Measurement: association by literature curation

Genes (15):
- RHEB (Ras homolog, mTORC1 binding)
- TSC2 (TSC complex subunit 2)
- CLOCK (clock circadian regulator)
- RORA (RAR related orphan receptor A)
- RXRA (retinoid X receptor alpha)
- ELK1 (ETS transcription factor ELK1)
- JAK2 (Janus kinase 2)
- PDK1 (pyruvate dehydrogenase kinase 1)
- RICTOR (RPTOR independent companion of MTOR complex 2)
- GRB2 (growth factor receptor bound protein 2)
- TSC1 (TSC complex subunit 1)
- PPARA (peroxisome proliferator activated receptor alpha)
- BMAL1 (basic helix-loop-helix ARNT like 1)
- GSK3B (glycogen synthase kinase 3 beta)
- BDNF (brain derived neurotrophic factor)
